# nuclear appearance variant WBPhenotype:0001028

Organism: Caenorhabditis elegans
Source: WormEnrichr library Phenotypes WormBase 2018
Set type: genes associated with a phenotype

Genes (220):
T19A6.4, ddb-1, daf-2, csr-1, mep-1, cct-5, rpt-3, rab-11.1, let-70, eftu-2, snf-10, eif-3.D, copz-1, E03H4.8, ccm-3, R13A5.7, hmgs-1, T07A9.14, noah-2, vrk-1, pno-1, dars-1, pcf-11, copb-2, rpn-2,
puf-7, lam-1, ccf-1, F29C6.1, copa-1, lin-45, cyk-4, rps-24, lin-5, nst-1, mup-2, noca-1, vha-2, cct-6, tfg-1, F45G2.8, Y54G2A.15, byn-1, prp-8, paa-1, erfa-3, sly-1, ifet-1, clec-205, ttr-14,
E02H1.1, gasr-8, tads-1, rga-3, snap-1, prp-19, arf-1, lin-53, mcm-4, eef-2, plc-1, sec-16A.1, cct-4, cct-1, F49C12.12, iff-1, gld-1, tbg-1, ran-3, uba-1, Y65B4A.8, hcp-3, dlc-1, spig-1, air-1,
nud-1, lmn-1, gck-1, hmgr-1, pas-3, tbx-33, W04D2.4, act-4, pod-1, K12H4.3, vha-8, smc-4, C52E4.12, hsp-90, pap-1, rpt-5, atp-3, toe-1, spcs-2, apb-1, C52E4.7, C47E8.11, cdc-25.1, F21D5.7, hsp-1,
fdps-1, pbs-4, grl-17, gcy-33, fkh-6, san-1, mff-2, vha-19, C48E7.1, ima-3, rpt-1, sar-1, egg-3, rpl-11.1, pbs-3, vha-14, vha-1, atln-1, skp-1, pat-3, rog-1, puf-6, rpn-3, fbxb-72, drh-3,
mog-7, gld-2, snr-4, vha-10, hsp-4, pbs-2, wee-1.3, vha-9, let-754, Y75B12B.11, copb-1, rnr-2, lin-41, rpn-7, F57B9.8, plc-3, lin-3, pold-1, bud-31, cgh-1, pat-10, sec-61.A, txt-17, glp-1, syf-3,
dcaf-13, tpxl-1, wdr-12, ego-1, rpn-1, emb-1, cyb-3, cap-1, pro-1, ran-2, ifg-1, teg-4, R05D3.12, cpsf-1, ndub-10, ykt-6, orai-1, gtf-2H1, dhc-1, mppe-1, cyl-1, sds-22, plrg-1, F59C6.12, snr-6,
uaf-2, copd-1, mog-5, F38A1.8, snr-1, B0511.19, rho-1, pas-6, K10D2.5, T10B5.3, pab-1, ekl-1, mig-22, timm-23, bcas-2, cdk-1, pes-8, F02E9.3, top-3A, let-716, met-2, gpb-1, ect-2, Y47G6A.9, egg-6,
F45E12.5, puf-10, tba-1, bir-2, stt-3, knl-2, srpa-68, vha-16, vha-13, pat-4, vha-4, C50E10.2, set-22, C47G2.3, puf-5, npp-7, mdt-15, snr-2, sftb-1, npp-10
